Organism: Saccharomyces cerevisiae
Source: YeastEnrichr library GO Cellular Component 2018
Set type: genes annotated to a Gene Ontology cellular component

Genes (17):
- EFG1 (Efg1p)
- ENP1 (snoRNA-binding rRNA-processing protein ENP1)
- LTV1 (ribosome biogenesis protein LTV1)
- NOB1 (rRNA-binding endoribonuclease)
- NOC4 (ribosome biosynthesis protein NOC4)
- NOP14 (snoRNA-binding rRNA-processing protein NOP14)
- NOP6 (Nop6p)
- NOP9 (RNA-binding RNA processing protein NOP9)
- RIO1 (protein kinase RIO1)
- RIO2 (protein kinase RIO2)
- RPS3 (40S ribosomal protein uS3 RPS3)
- RRP8 (25S rRNA (adenine645-N1)-methyltransferase)
- SLX9 (Slx9p)
- SQS1 (Sqs1p)
- TSR1 (small subunit rRNA maturation protein TSR1)
- UTP10 (snoRNA-binding rRNA-processing protein UTP10)
- UTP20 (Utp20p)

Gene set: preribosome, small subunit precursor (GO:0030688)
